Organism: Danio rerio
Source: FishEnrichr library GO Cellular Component 2018
Set type: genes annotated to a Gene Ontology cellular component

Genes (10):
cyb561a3a, gosr2, litaf, ltv1, stard3, vps36, vti1a, vti1b, wdr81, wdr91

Gene list: late endosome membrane (GO:0031902)
